Organism: Homo sapiens
Source: Gene Ontology annotations
Aspect: biological process
Evidence codes: IDA direct assay

Genes annotated directly (2):
- ZNF800 (zinc finger protein 800): involved in, IDA PMID:37883554
- PAX4 (paired box 4): involved in, IDA PMID:37883554

GO term: negative regulation of enteroendocrine cell differentiation
Any process that stops, prevents or reduces the frequency, rate or extent of enteroendocrine cell differentiation.
Identifier: GO:7770019
Parent terms: is a negative regulation of epithelial cell differentiation
Regulates: negatively regulates enteroendocrine cell differentiation
